Phenotype: Polycythemia
Species: Homo sapiens
Database: Human Phenotype Ontology gene annotations
Description: Polycythemia is diagnosed if the red blood cell count, the hemoglobin level, and the red blood cell volume all exceed the upper limits of normal.
Identifier: HP:0001901
Synonyms: Abnormally shaped erythrocytes; Erythrocytosis; Increased red blood cells; Polyglobulia
Parent terms: is a Abnormal erythrocyte morphology
Child terms with annotated genes: Increased red blood cell mass (5); Increased circulating hemoglobin concentration (14)

Genes with this phenotype in their diseases (31):
- EDNRB (endothelin receptor type B): ABCD syndrome (OMIM:600501, 1/1)
- CYB5R3 (cytochrome b5 reductase 3): methemoglobinemia due to deficiency of methemoglobin reductase (OMIM:250800)
- EPAS1 (endothelial PAS domain protein 1): erythrocytosis, familial, 4 (OMIM:611783, 1/1)
- SLC4A1 (solute carrier family 4 member 1 (Diego blood group)): Dehydrated hereditary stomatocytosis (ORPHA:3202, very rare)
- HBA2 (hemoglobin subunit alpha 2): erythrocytosis, familial, 7 (OMIM:617981)
- FH (fumarate hydratase): Fumaric aciduria (ORPHA:24, occasional); fumaric aciduria (OMIM:606812)
- PIEZO1 (piezo type mechanosensitive ion channel component 1 (Er blood group)): Dehydrated hereditary stomatocytosis (ORPHA:3202, very rare)
- REST (RE1 silencing transcription factor): Nephroblastoma (ORPHA:654, occasional)
- SLC30A10 (solute carrier family 30 member 10): Cirrhosis-dystonia-polycythemia-hypermanganesemia syndrome (ORPHA:309854, frequent); cirrhosis - dystonia - polycythemia - hypermanganesemia syndrome (OMIM:613280)
- WT1 (WT1 transcription factor): Nephroblastoma (ORPHA:654, occasional)
- ENG (endoglin): telangiectasia, hereditary hemorrhagic, type 1 (OMIM:187300)
- TRIM28 (tripartite motif containing 28): Nephroblastoma (ORPHA:654, occasional)
- POU6F2 (POU class 6 homeobox 2): Nephroblastoma (ORPHA:654, occasional)
- JAK2 (Janus kinase 2): Polycythemia vera (ORPHA:729, very frequent)
- VHL (von Hippel-Lindau tumor suppressor): Von Hippel-Lindau disease (ORPHA:892, very rare); von Hippel-Lindau disease (OMIM:193300)
- TRIP13 (thyroid hormone receptor interactor 13): Nephroblastoma (ORPHA:654, occasional)
- HBA1 (hemoglobin subunit alpha 1): erythrocytosis, familial, 7 (OMIM:617981)
- GPC3 (glypican 3): Nephroblastoma (ORPHA:654, occasional)
- BPGM (bisphosphoglycerate mutase): hemolytic anemia due to diphosphoglycerate mutase deficiency (OMIM:222800, 2/2)
- NAA10 (N-alpha-acetyltransferase 10, NatA catalytic subunit): Ogden syndrome (OMIM:300855, 2/8)
- DIS3L2 (DIS3 like 3'-5' exoribonuclease 2): Nephroblastoma (ORPHA:654, occasional)
- CCND1 (cyclin D1): Von Hippel-Lindau disease (ORPHA:892, very rare); von Hippel-Lindau disease (OMIM:193300)
- PKLR (pyruvate kinase L/R): pyruvate kinase hyperactivity (OMIM:102900)
- HBB (hemoglobin subunit beta): erythrocytosis, familial, 6 (OMIM:617980, 17/17)
- EPO (erythropoietin): erythrocytosis, familial, 5 (OMIM:617907)
- CTR9 (CTR9 component of Paf1/RNA polymerase II complex): Nephroblastoma (ORPHA:654, occasional)
- EPOR (erythropoietin receptor): Primary familial and congenital erythrocytosis (ORPHA:90042, very frequent)
- BRCA2 (BRCA2 DNA repair associated): Nephroblastoma (ORPHA:654, occasional)
- KCNN4 (potassium calcium-activated channel subfamily N member 4): Dehydrated hereditary stomatocytosis (ORPHA:3202, very rare)
- ACVRL1 (activin A receptor like type 1): telangiectasia, hereditary hemorrhagic, type 2 (OMIM:600376)
- H19 (H19 imprinted maternally expressed transcript): Nephroblastoma (ORPHA:654, occasional)

Further genes annotated to more specific terms (2):
EGLN1 SH2B3
